Organism: Rattus norvegicus
Source: Gene Ontology annotations
Aspect: molecular function
Evidence codes: ISO sequence orthology

Genes annotated directly (2):
- Akr1c2 (aldo-keto reductase family 1, member C2): enables, ISO
- Akr1c3 (aldo-keto reductase family 1, member C3): enables, ISO

GO term: prostaglandin D2 11-ketoreductase activity
Catalysis of the reaction: prostaglandin D2 + H+ + NADPH = 11-epi-prostaglandin F2alpha + NADP+.
Identifier: GO:0036131
Synonyms: PGD2 11-ketoreductase; prostaglandin 11-keto reductase
Parent terms: is a oxidoreductase activity, acting on the CH-OH group of donors, NAD or NADP as acceptor
